infantile-onset myofibrillar myopathy 12 with cardiomyopathy
Rattus norvegicus, Alliance of Genome Resources disease annotations

A myofibrillar myopathy that is characterized by tremor or clonus at birth, followed by onset of rapidly progressive generalized muscle weakness and dilated cardiomyopathy and cardiac failure and that has material basis in homozygous or compound heterozygous mutation in the MYL2 gene on chromosome 12q23.

Identifier: DOID:0051044
Synonyms: MFM12; Myofibrillar Myopathy 12
Parent terms: is a autosomal recessive disease; is a myofibrillar myopathy
Evidence codes: IEA electronic annotation

Associated genes (1):
- Myl2 (myosin light chain 2): implicated via orthology, IEA based on MYL2 (Hsa)
